Organism: Homo sapiens
Source: Enrichr library GTEx Aging Signatures 2021
Set type: genes differentially expressed between older and younger samples
Resource: https://gtexportal.org/

Up-regulated or higher (250):
RGS1, ACTA2-AS1, ITGB2-AS1, LOXL4, CDX1, CA9, LHCGR, EYA4, GDF15, C2CD4B, SLC52A1, SCN2A, GOLGA6L3P, SH2D1A, PDGFA-DT, UBA7, DPP4-DT, SLC7A14, FGF9, TFPI2, CCDC170, LOC100506688, CD69, ERICH2-DT, F2,
CXCL9, VGLL2, KRT16P6, RPL35AP29, CTHRC1, RAD17P1, LINC02893, LINC01305, ADAMTS7P4, RNU6-140P, SNORA23, ABCB5, MOBP, PCDHB2, FAM135B, C8orf34, H2AC20, LOC102724428, KCNJ6, MMP11, CARD11, LOC100131635, PNMA3, GGTLC4P, ACKR1,
PCOLCE-AS1, KCNJ1, RND1, LINC01291, KCTD16, TTC3-AS1, LHFPL3-AS2, PI16, BCAP31P2, DUXAP8, TNFSF14, CPNE6, EGOT, MAS1L, PITX2, CTSW, PIWIL1, C16orf89, OGDHL, RTP4, MEG3, PRSS56, LINC01114, LINC00960, LOC101929532,
TMEM130, LINC02345, FLNC-AS1, LOC100506474, DEPDC1, LOC574538, IFNG, PROX1-AS1, DUSP1, RNVU1-34, SEC24AP1, MIR181A2HG, KRT8P36, LMO3, GRIK4, ADGRD2, LINC01443, MRGPRF-AS1, TRPA1, CALY, NXF3, NR2E1, SNORD46, FBXO43, CAMKV,
LINC02454, HDC, ANO4, RPL13AP12, LINC02749, LCNL1, PTGS2, GBP7, VTA1P1, LINC02182, CNTNAP3C, KRABD1-AS1, SLC2A3, SOX1-OT, GRIK2, SLC25A48, GALNT14, LINC00491, HHATL, TRIM58, SAA4, BMS1P22, SNRPGP14, CIMAP1C, LOC730668,
H3P25, ICOS, CCL13, LOC100421336, PAX6, ESM1, SAMD3, GZMB, CNGA3, RPS14P1, GDAP1L1, GMNC, LOC339260, ARHGAP44-AS1, NEK2, LOC101929130, SERPINA10, LINC02104, LINC00870, LRRTM4, RN7SL748P, SMARCE1P2, ISL2, LUM, RPS18P14,
FMO3, RPL13AP11, CADM3, THORLNC, NKX2-2, SERPINE1, PRAME, OR10Y1P, DYNLT5, LOC100505685, LINC00996, NEFL, IFNL2, OR2W3, LINC02783, TBX21, LHFPL4, CCDC187, CCDC140, GREM1, SLC6A7, STAB2, CCL19, LINC00664, GPR15,
PTCHD4, SNORA21B, COL13A1, KAT7P1, USP24P1, FOS, CXCL10, CYS1, UCHL1, PGBDF, PPFIA2, IFITM4P, CXCL3, CLDN11, SMG1P4, SLC25A48-AS1, TSPEAR, UBD, TRAT1, FMNL1-DT, SNORA18, ESCO2, PYHIN1, LOC283387, PDCD1,
SHCBP1, LOC101927533, CDKN2A, PURPL, CSAG3, MMP12, RFX8, RPSAP52, OR10V3P, C2, VN1R103P, HSPB3, COL6A5, RN7SL566P, BCAP31P1, ZNF804A, ZNF556, COL4A2-AS2, TARID, SFRP2, UNC13C, CRB2, NKX2-8, LIPC, CACNA2D3-AS1,
PCDHB3, RN7SKP287, SLC12A1, RNVU1-19, MILR1, GRIA3, CCK, FOSB, UBE2D3P3, CXCL11, TNFRSF11B, SHANK1, CXCL2, MRGPRE, ALPK2, RRM2, LRRC18, LPAR4, CD70, GPR149, KCND2, TAC3, P2RX2, CCNYL2, PRR29

Down-regulated or lower (250):
CHAC1 KRTAP10-9 KRTAP4-7 KRTAP9-9 LCE1D BCAN CCDC63 KRTAP12-1 KRTAP5-5 LINC02159 CST1 RPL21P78 KRT82 OLAH LCN10 GPD1 NWD2 KRTAP5-3 PHGR1 KRTAP4-4 SERTM1 OR7C1 CLDN19 NEFH KRTAP4-5
G0S2 TYR KRT75 KRTAP4-2 LRRC38 PNPLA5 KRT33B KRTAP10-2 KRTAP5-7 CDH12 TUBB8P6 KRTAP2-1 LCE1E LINC01978 KRTAP20-2 KRTAP9-4 UCA1 SPINT3 KRTAP3-1 LIPE AFF2 SLC45A2 AVPR1A KRTAP4-11 KRT86
SPINK7 KRTAP16-1 KRTAP7-1 TIMP4 KRTAP19-3 B3GALT5 KRTAP4-1 KRT33A KRTAP3-3 MMP3 PDE3B PAX1 KRTAP13-1 KRT36 ADH6 PNLIPRP3 NIPAL4 SLC26A3 ACVR1C CHRNA9 KRTAP24-1 RXFP2 CCR3 KRT28 WFDC6
SNCAIP-AS3 SCGB1D2 PM20D1 GPS2P1 TGM4 KRTAP10-8 LINC01612 KRT85 LCE1F RNF126P1 KRTAP4-8 TGM6 KRTAP4-3 LCE6A LGALS12 AWAT1 CIDEC LCE1C F5 KRTAP5-11 PI15 KRTAP9-6 APOB KRTAP10-6 KRTAP5-4
GAPDHS OPRPN SPRR4 TCN1 SLC19A3 PIRT GJA3 KRT84 KRTAP3-2 KRTAP17-1 KRTAP2-2 KRTAP19-1 KRT71 KRT35 KRTAP11-1 RD3 TG C9orf152 PROK1 DHRS2 KRTAP26-1 C14orf180 LOC101928881 KRTAP5-6 MRAP
KRTAP1-1 MUC7 MOGAT2 KRTAP4-6 AQP5 ABCD2 CYP4F2 KRT81 KRTAP10-3 MT1JP KRTAP10-1 KRTAP4-12 KRTAP2-3 SLC13A2 CAPN8 KRTAP1-3 KRTAP4-9 KRTAP8-1 GPR22 KCNK3 LOC101927911 CYP4F8 AWAT2 ERVFRD-1 LCE2C
MAGEA11 TMPRSS11E KRTAP9-2 GSTM1 RNF17 ELOVL3 GLDC KRTAP29-1 B3GNT3 OR7A5 ALX4 GLRA2 DEFB4A KRT74 KRTAP2-4 KRT34 KRT27 MT4 NPY2R-AS1 DGAT2L6 NPY2R PAPPA2 KRTAP10-10 FABP9 LINC00520
KRT32 KRTAP10-5 PIP SCGB2A2 FOXI1 KRT83 FRMPD1 KRT38 DCD CHI3L1 CRNN PADI3 KRTAP5-8 KRTAP9-3 PCK1 ALDH1L1-AS2 TMEM63C KRTAP10-7 HSD3B1 FGF18 ACSM6 PLA2G2E KRTAP6-1 LCE2D THRSP
CALHM4 ADIPOQ-AS1 CGA KRT25 TCHH KRTAP12-3 DPEP1 SEC14L6 CIDEA ADIPOQ RLIMP1 PWWP3B RBP4 KRT8P31 KRTAP9-8 UNC5D LY6G6D TBL1Y SLC5A8 KRTAP10-4 S100A3 AADACL3 PLIN4 KRTAP12-2 KRTAP13-2
LYG2 CXCL13 LOC101928858 LINC00868 SPRR1A MOGAT1 KRTAP10-11 ACTBL2 SOST HAO2 KRTAP9-7 TRARG1 KRTAP19-5 TCHHL1 KRTAP10-12 MDGA2 AMBN KRTAP1-5 DSG4 LCE2A KRT26 LCE3C PRR9 AKR1B10 GPRC5D

Gene set: GTEx Skin 20-29 vs 60-69
